Curated Gene Ontology annotations of one organism
Evidence codes: IDA direct assay; IEP expression pattern

NADPH binding (molecular function, GO:0070402)
- A622 (Isoflavone reductase homolog A622): enables, IDA PMID:12369619

cytoplasm (cellular component, GO:0005737)
- A622: located in, IDA PMID:12369619

mitochondrion (cellular component, GO:0005739)
- RPOT1 (DNA-directed RNA polymerase 1, mitochondrial): located in, IDA PMID:11722843
- RPOT2 (DNA-directed RNA polymerase 2, chloroplastic/mitochondrial): located in, IDA PMID:11741306

plastid (cellular component, GO:0009536)
- RPOT3 (DNA-directed RNA polymerase 3, chloroplastic): located in, IDA PMID:11741306
- RPOT2: located in, IDA PMID:11741306

response to jasmonic acid (biological process, GO:0009753)
- LOC104222428 (PABS domain-containing protein): involved in, IEP PMID:10965939
- LOC104222427 (PABS domain-containing protein): involved in, IEP PMID:10965939
- A622: involved in, IEP PMID:12369619

Organism: Nicotiana sylvestris
